Organism: Mus musculus
Source: Alliance of Genome Resources disease annotations
Evidence codes: IEA electronic annotation

Associated genes (1):
- Ahsg (alpha-2-HS-glycoprotein): implicated via orthology, IEA based on AHSG (Hsa)

Disease: alopecia-mental retardation syndrome 1
An alopecia-mental retardation syndrome that has material basis in homozygous mutation in the AHSG gene on chromosome 3q27.
Identifier: DOID:0080628
Synonyms: AHSG-RELATED CONDITION; alopecia-intellectual disability syndrome 1; AMR Syndrome; APMR1
Parent terms: is a autosomal recessive disease; is a alopecia-mental retardation syndrome
